Organism: Homo sapiens
Source: Harmonizome dataset DisGeNET Gene-Phenotype Associations
Set type: phenotype
Association: gene-phenotype associations curated from genetic association studies
Measurement: genetic association by data aggregation from genome-wide association and other genetic association studies

Genes (7):
- KANSL1 (KAT8 regulatory NSL complex subunit 1)
- LETM1 (leucine zipper and EF-hand containing transmembrane protein 1)
- RRM2B (ribonucleotide reductase regulatory TP53 inducible subunit M2B)
- ABAT (4-aminobutyrate aminotransferase)
- CHST14 (carbohydrate sulfotransferase 14)
- MECP2 (methyl-CpG binding protein 2)
- SNAP25 (synaptosome associated protein 25)

Gene set: Unilateral Hypotonia
Link: https://www.disgenet.org/browser/0/1/0/C0751330
